increased aortic weight
Mus musculus, Mouse Genome Informatics, Mammalian Phenotype annotations of single-gene genotypes

increase in the average weight of the aorta

Identifier: MP:0031200
Synonyms: increased aorta weight
Parent terms: is a abnormal aortic weight

Genes whose perturbation gives this phenotype (1):
- Atp7a (ATPase, copper transporting, alpha polypeptide): Atp7a<Mo-blo>/Y PMID:4808708; Atp7a<Mo-vbr>/Y PMID:4808708
